# partially lethal - majority live

Organism: Drosophila melanogaster
Source: FlyBase phenotype annotations (phenotypic class, or the anatomical structure affected)
Aspect: phenotypic class

A phenotype of a population that is the death of some significant proportion of animals in that population, but less that half, prior to becoming a mature adult, where mature is defined as after adult stage A3 (FBdv:00006012).

Genes whose perturbation gives this phenotype (159):
- Actn: Actn<CC01961> PMID:23606669
- AdamTS-A: AdamTS-A<rnwy1> PMID:28760813
- Adi1: Adi1<74> PMID:25037729
- Akh: Akh<A> PMID:26275422
- Antp: Antp<Ns-rvC8> PMID:7851768; Antp<Ns-rvC6> PMID:7851768; Antp<Ns-rvC11> PMID:7851768; 1 more
- aop: aop<SY4> PMID:30412049; aop<SY3> PMID:30412049
- Apl: Apl<null1> PMID:29459709; Apl<null2> PMID:29459709
- atl: atl<C350R> (recessive) PMID:33177972; atl<R214C> (recessive) PMID:33177972
- Axn: Axn<αTub84B.Tag:FLAG> (maternal effect) PMID:18561909; Axn<ΔRGS.αTub84B.Tag:FLAG> PMID:18561909; Axn<ΔArm.αTub84B.Tag:FLAG> PMID:18561909
- bai: bai<1> (recessive) PMID:15327786
- BubR1: BubR1<Rev1> PMID:16162651
- CG1628: CG1628<CR01596-TG4.1> PMID:38416643
- CG1640: Alat<CR00025> PMID:38416643
- CG3999: Gldc<MI14290-TG4.0> PMID:38416643
- cher: cher<I1849T.STOP> PMID:36066120
- chico: chico<1> (recessive)
- cn: cn<CR00701-TG4.0> PMID:38416643
- cos: cos<7> (recessive) PMID:3596008
- Csgalnact: Csgalnact<212> PMID:41062067
- CtBP: CtBP<87De-10> (somatic clone) PMID:20730908; CtBP<87De-10> (somatic clone - Minute background) PMID:20730908
- CTCF: CTCF<GE24185> PMID:17805343; CTCF<KO> PMID:30021792
- ctp: ctp<DIIA82> PMID:15020714; ctp<ins1> PMID:15020714
- Cyfip: Cyfip<EP3267> PMID:12818175; Cyfip<EP3267> PMID:21884694
- Cyp301a1: Cyp301a1<f02301> (recessive) PMID:22574182
- D: D<107> PMID:22648855
- dally: dally<ΔGAG> PMID:38072044
- dco: dco<ar> (recessive) PMID:11084344
- Dg: Dg<O43> PMID:18093579; Dg<O38> PMID:18093579; Dg<O86> PMID:18093579; 1 more
- Dlip3: Dlip3<1> PMID:18538389
- dnc: Pde4<ΔpiR1> (maternal effect) PMID:26257181
- dom: dom<9> (somatic clone) PMID:11262242
- Dp: Dp<49Fk-1> PMID:10887081
- dsh: dsh<1> PMID:12072470
- e(r) (enhancer of rudimentary): e(r)<37-6> PMID:18820471; e(r)<39-2> PMID:18820471; e(r)<27-1> PMID:18820471; 4 more
- e(y)3: e(y)3<4> PMID:15616585
- Eaat2: Eaat2<CR00503-TG4.2> PMID:38416643
- eIF2D: eIF2D<CR1> PMID:32938929
- elav: elav<C155> (dominant) PMID:21654081
- flw: flw<2> (recessive) PMID:410901
- Fmr1: Fmr1<Δ113M> PMID:15215302; Fmr1<3> PMID:17110444
- fng (fringe): fng<52> PMID:12743367; fng<2> PMID:12743367
- FoxL1: FoxL1<mCh> (recessive) PMID:27618755; FoxL1<del> (recessive) PMID:27618755; FoxL1<CR10.5> (recessive) PMID:27618755
- fru: fru<ΔC> PMID:16753560
- Fs(2)Ket: Fs(2)Ket<c02473> (maternal effect) PMID:22384376; Fs(2)Ket<e03750> (maternal effect) PMID:22384376; Fs(2)Ket<RE34> (maternal effect) PMID:22384376; 3 more
- G9a: G9a<32.13> PMID:38099968
- gbb: gbb<4> PMID:18093579
- Glys: Glys<8> PMID:32679096
- Grip163: Grip163<GE27087> PMID:16476773
- Grip91: Grip91<S> (recessive) PMID:11124805
- gro: gro<C105> PMID:9383058; gro<E28> PMID:9383058
- gsb-n: gsb-n<D-19A> (recessive) PMID:23886579
- GstS1: GstS1<GS2160> (recessive) PMID:11358508
- Hakai: Hakai<KG01389> PMID:19682089
- Hat1: Hat1<Δ57> PMID:31784689
- Hibch: Hibch<CR70149-TG4.0> (nutrition conditional) PMID:38416643
- Hn: Hn<TKO.GS00942> (nutrition conditional) PMID:38416643
- hzg: hzg<C91> (maternal effect) PMID:31491385
- Ibf2 (Insulator binding factor 2): Ibf2<GSV17> PMID:24502977
- Jasper: Jasper<cw2> PMID:31767855
- jhamt (juvenile hormone acid methyltransferase): jhamt<2> PMID:25774983; jhamt<2> PMID:38741075
- Kdm4B: Kdm4B<KO> (male) PMID:28701701
- Khc: Khc<KO.mutA> PMID:27512046
- l(1)G0094: l(1)G0094<G0094>
- l(3)89Bo: l(3)89Bo<1> PMID:8807299
- l(3)89Br (lethal (3) 89Br): l(3)89Br<5> PMID:8807299
- Lam: Lam<K2> (recessive) PMID:14617811; Lam<83> (recessive) PMID:14617811; Lam<Ari3> (recessive) PMID:14617811; 1 more
- lawc: lawc<pdel>
- lin-28: lin-28<Δ1> PMID:29908237
- lov: lov<47> PMID:23620738
- lqf: lqf<7F1> PMID:23487316
- MAPk-Ak2: MAPk-Ak2<Δ41> (nutrition conditional) PMID:21829386; MAPk-Ak2<Δ43> (nutrition conditional) PMID:21829386; MAPk-Ak2<Δ38> (nutrition conditional) PMID:21829386
- Mccc2: Mccc2<CR00361-TG4.2> (nutrition conditional) PMID:38416643
- Mdr65: Mdr65<KO> PMID:34544836
- mip130 (Myb-interacting protein 130): mip130<1-723> PMID:15256498
- mle: mle<GNT.Tag:HA> (male) PMID:9133666; mle<subRBD1> (male limited) PMID:30649456
- mof: mof<2> (female limited) PMID:30530664
- msn: msn<03349> PMID:15596544
- nAChRbeta1: nAChRβ1<Δex5> PMID:34849910
- nanos: nanos<ΔEX> (embryonic stage, maternal effect) PMID:20953170
- nej (nejire): nej<S342> PMID:10774723; nej<TA57> PMID:10774723
- Neto: Neto<109> (dominant) PMID:29901439
- NimB5: NimB5<SK1> (nutrition conditional) PMID:32009293
- Nin: Nin<null.R> PMID:30626718
- nito: nito<HMS00166> (female) PMID:29535189
- Ns3: Ns3<G0431> (male) PMID:23436180
- Nup188: Nup188<6A> PMID:32275884; Nup188<10B> PMID:32275884
- ocm: ocm<L1658N> (female) PMID:23565249
- orb2: orb2<e01925> PMID:21900268
- Orc6 (Origin recognition complex subunit 6): Orc6<Orc6.UAS.GFP> PMID:33037049
- Pak3: Pak3<e00329> PMID:21705760
- pallid: pallid<1>
- Pcyt1: Pcyt1<16919> PMID:14536058
- Pen (Pendulin): Pen<D14> (maternal effect) PMID:22384376
- PheRS-m: PheRS-m<D127Y> PMID:36205831
- pie: pie<EB3> (recessive) PMID:14704172
- pigs: pigs<1> PMID:20150280
- pk: pk<1> PMID:25024231
- Pos: Pos<Δ2bp> PMID:34626117; Pos<Δ1bp> PMID:34626117
- Ptth: Ptth<Delta> (recessive, nutrition conditional) PMID:29467242
- puc: puc<E69-F> (recessive) PMID:15363413; puc<E69-M> (recessive) PMID:15363413; puc<E69-Q> (recessive) PMID:15363413
- pyp: pyp<1>
- qs (quicksilver): qs<2> (female, recessive) PMID:2116788
- RanGAP: RanGAP<EY21763> (maternal effect) PMID:22384376; RanGAP<EP1173> (maternal effect) PMID:22384376
- Rcd-1r (Rcd-1 related): Rcd-1r<Δ8bp> PMID:34626117; Rcd-1r<Δ4bp> PMID:34626117
- RecQ4: RecQ4<G7470> PMID:18755177
- RhoGAP18B: RhoGAP18B<NP1514> PMID:17018286
- RhoGEF3: RhoGEF3<KO> PMID:29101098
- rin: rin<3> (recessive) PMID:24069162
- rod: rod<X-2>
- rols: rols<5a> PMID:16169193
- RpS17: RpS17<2>
- Sam-S: Sams<MI08698-TG4.1> PMID:38416643
- sc: sc<10-1>; sc<V1>; sc<3> (male); 1 more
- sct: sct<1>
- sff: sff<B22> PMID:21205799
- sgll: sgll<KI.hPNPO.D33V> PMID:35217610
- shep: shep<BG00836> PMID:24931409
- shf: shf<2> PMID:15691765; shf<1>
- shps: shps<1> (paternal effect) PMID:29158336
- Sil: Sil<1>
- sl: sl<CR01192-TG4.0> (male) PMID:40862571
- Slbp: Slbp<10> PMID:11157774
- slow: slow<1> PMID:20110313
- slpr (slipper): slpr<BS06> PMID:16888342
- Smn: Smn<f01109> PMID:18791638
- so: so<3> (somatic clone) PMID:22912416
- sog: sog<C27S.C28S.mNG> PMID:35603711; sog<mNG> PMID:35603711
- Spread-d: Spread-d<1>
- SREBP: SREBP<189> (conditional) PMID:19224859
- sti: sti<5> (adult stage) PMID:15240570
- su(sable): su(sable)<11>; su(sable)<17>
- Su(var)3-9: Su(var)3-9<6> PMID:38099968
- Svip: Svip<KO> PMID:33479240
- sws: sws<4> PMID:34506510
- Sxl: Sxl<Mf1> (female) PMID:10588726; Sxl<f2> (female, recessive); Sxl<fhv1> (recessive)
- tara: tara<EP3463> PMID:11861561
- ti: ti<1>
- Timp: Timp<P1+P2> PMID:10961449; Timp<28> (cold sensitive) PMID:10961449
- tkd (thickoid): tkd<1>
- Tm1: Tm1<delC> (recessive) PMID:27802167
- tnc: tnc<EY03355> PMID:29901439
- to: to<1> PMID:10892651
- trbl: trbl<EP1119> PMID:10850494; trbl<EP3519> PMID:10850494
- trx: trx<Z32> PMID:7577678
- tup: tup<JQ3> PMID:20580820
- tutl: tutl<2> PMID:11312296; tutl<1> PMID:11312296; tutl<k14703> PMID:11312296
- tw: tw<2>; tw<1>
- tx-like: tx-like<An2>
- tyw: tyw<1>
- up (upheld): up<2> PMID:410901
- ush: ush<Q41> PMID:18773887; ush<VE30> PMID:18773887; ush<VE29> PMID:18773887
- vari: vari<38EFa2> PMID:17267446
- vg: vg<2>
- Vps13D: Vps13D<ΔUBA> PMID:29307555
- Vps29 (Vacuolar protein sorting 29): Vps29<1> PMID:32286230
- vs: vs<52a>
- wupA: wupA<hdp-2> (recessive) PMID:410901; wupA<fliH> (heat sensitive) PMID:25747460
- Yod1: Yod1<1> PMID:35393473
- zld: zld<294> PMID:29261646

Identifier: FBcv:0000350
Synonyms: semi-viable
Parent terms: is a viable; is a partially lethal
